Relations of Homo sapiens ZNF3 in curated interaction databases, through Pathway Commons

ZNF3 interacts with ACOT2 (BioGRID) [PMID 33961781]; BAG3 (BioGRID) [PMID 23824909]; CEP135 (IntAct) [PMID 35709258]; CRYAA (BioGRID) [PMID 24453475]; FHL2 (IntAct/BioGRID) [PMID 18255255]; GOLGA2 (IntAct/BioGRID) [PMID 32296183]; GRSF1 (BioGRID) [PMID 32645484]; ID3 (IntAct/BioGRID) [PMID 18255255]; KBTBD7 (IntAct/BioGRID) [PMID 28514442, 33961781]; KRT27 (IntAct/BioGRID) [PMID 32296183]; LMNA (BioGRID) [PMID 24623722]; LZTS1 (IntAct/BioGRID) [PMID 32296183]; MCC (IntAct/BioGRID) [PMID 32296183]; MTUS2 (IntAct/BioGRID) [PMID 25416956]; NDEL1 (IntAct/BioGRID) [PMID 32296183]; PTPRK (IntAct/BioGRID) [PMID 28514442, 33961781]; S100B (BioGRID) [PMID 33961781]; SAR1B (BioGRID) [PMID 33961781]; SF3B4 (IntAct/BioGRID) [PMID 32296183]; SHCBP1 (IntAct/BioGRID) [PMID 28514442, 33961781]; SP7 (IntAct/BioGRID) [PMID 35140242]; SSX2IP (IntAct/BioGRID) [PMID 25416956]; STK38L (IntAct) [PMID 30108113]; TRAF4 (IntAct/BioGRID) [PMID 25416956, 32296183]; UBE2T (BioGRID) [PMID 33961781].
ZNF3 interacts with YJU2B (IntAct/BioGRID) [PMID 32296183]; ZNF212 (IntAct/BioGRID) [PMID 18255255].